6-phosphofructokinase activity
Nakaseomyces glabratus CBS 138, Gene Ontology annotations

Catalysis of the reaction: ATP + D-fructose-6-phosphate = ADP + D-fructose 1,6-bisphosphate.

Identifier: GO:0003872
Synonyms: 6-phosphofructokinase reduction
Parent terms: is a phosphofructokinase activity
Aspect: molecular function
Evidence codes: IEA electronic annotation

Genes annotated directly (1):
- CAGL0I05698g: enables, IEA
